# Jade family PHD fingers (JADE)

Organism: Homo sapiens
Source: HGNC gene groups

The Jade family are paralogs that encode proteins with PZP (PHD1-zinc-knuckle-PHD2) domain. JADE proteins are subunits of the KAT7 (also known as HBO1) acetyltransferase complex where they facilitate recruitment of the complex to chromatin and mediate its enzymatic activity. References: PMID:38448574, PMID:29382722, PMID:14612400.

Members (3):
- JADE2 (jade family PHD finger 2)
- JADE1 (jade family PHD finger 1)
- JADE3 (jade family PHD finger 3)

Identifier: HGNC group 3720
